# MUSK (muscle associated receptor tyrosine kinase)

Organism: Homo sapiens
Source: PTMsigDB
Category: kinase substrate sites from in vitro kinase-to-phosphosite screens

Substrates and sites (75):
- PRRC2B (proline rich coiled-coil 2B): Y1141
- CTH (cystathionine gamma-lyase): Y60
- MCRIP1 (MAPK regulated corepressor interacting protein 1): Y41
- CCT4 (chaperonin containing TCP1 subunit 4): Y449
- RPS11 (ribosomal protein S11): Y55
- HNRNPA3 (heterogeneous nuclear ribonucleoprotein A3): Y338
- FAM177A1 (family with sequence similarity 177 member A1): Y139
- CTNND1 (catenin delta 1): Y257
- RPL27 (ribosomal protein L27): Y49
- ADSL (adenylosuccinate lyase): Y21
- HNRNPU (heterogeneous nuclear ribonucleoprotein U): Y247
- CSNK2A2 (casein kinase 2 alpha 2): Y13
- TBCA (tubulin folding cofactor A): Y94
- EHBP1L1 (EH domain binding protein 1 like 1): Y1362
- USO1 (USO1 vesicle transport factor): Y655
- INPPL1 (inositol polyphosphate phosphatase like 1): Y190; Y1135
- HMGB1 (high mobility group box 1): Y16
- SHMT2 (serine hydroxymethyltransferase 2): Y207
- EML4 (EMAP like 4): Y226
- GSR (glutathione-disulfide reductase): Y289
- RPS16 (ribosomal protein S16): Y82
- RBM3 (RNA binding motif protein 3): Y118; Y129
- UPF1 (UPF1 RNA helicase and ATPase): Y947
- ARHGAP12 (Rho GTPase activating protein 12): Y243
- DPYSL2 (dihydropyrimidinase like 2): Y499
- EIF4A3 (eukaryotic translation initiation factor 4A3): Y155
- RPL4 (ribosomal protein L4): Y264
- CDK13 (cyclin dependent kinase 13): Y399
- ATXN2L (ataxin 2 like): Y264
- SLC7A6OS (solute carrier family 7 member 6 opposite strand): Y300
- HSP90B1 (heat shock protein 90 beta family member 1): Y677
- PHACTR4 (phosphatase and actin regulator 4): Y631
- MTPN (myotrophin): Y21
- CDK11B (cyclin dependent kinase 11B): Y449
- PPP1R11 (protein phosphatase 1 regulatory inhibitor subunit 11): Y64
- RP9 (RP9 pre-mRNA splicing factor): Y142
- RRM1 (ribonucleotide reductase catalytic subunit M1): Y232
- ATP5F1B (ATP synthase F1 subunit beta): Y418
- ARHGEF10 (Rho guanine nucleotide exchange factor 10): Y1244
- MYO1E (myosin IE): Y961
- HSPE1 (heat shock protein family E (Hsp10) member 1): Y76
- PSMA2 (proteasome 20S subunit alpha 2): Y57
- SAP30BP (SAP30 binding protein): Y149
- ACTR3 (actin related protein 3): Y16
- CAP1 (cyclase associated actin cytoskeleton regulatory protein 1): Y43
- DSG2 (desmoglein 2): Y968
- HNRNPM (heterogeneous nuclear ribonucleoprotein M): Y64
- PDP1 (pyruvate dehydrogenase phosphatase catalytic subunit 1): Y381
- AIP (AHR interacting HSP90 co-chaperone): Y203
- DNAJC7 (DnaJ heat shock protein family (Hsp40) member C7): Y50
- DNAJA2 (DnaJ heat shock protein family (Hsp40) member A2): Y128
- SPTBN1 (spectrin beta, non-erythrocytic 1): Y493
- PRRC2C (proline rich coiled-coil 2C): Y164
- SUGT1 (SGT1 assembly cochaperone of MIS12 kinetochore complex): Y251
- Q9UN81: Y52
- CYRIB (CYFIP related Rac1 interactor B): Y36
- CDK6 (cyclin dependent kinase 6): Y24
- FLNB (filamin B): Y1407
- YBX1 (Y-box binding protein 1): Y158
- PSMB5 (proteasome 20S subunit beta 5): Y125; Y133
- POLR2B (RNA polymerase II subunit B): Y845
- TIMM44 (translocase of inner mitochondrial membrane 44): Y435
- PDLIM5 (PDZ and LIM domain 5): Y148
- PALLD (palladin, cytoskeletal associated protein): Y731
- NBN (nibrin): Y679
- WARS1 (tryptophanyl-tRNA synthetase 1): Y316
- PSMC1 (proteasome 26S subunit, ATPase 1): Y439
- LMNA (lamin A/C): Y45
- TLN1 (talin 1): Y127
- H2BC13 (H2B clustered histone 13): Y38
- UFD1 (ubiquitin recognition factor in ER associated degradation 1): Y261
- RBM4 (RNA binding motif protein 4): Y37
- NRAS (NRAS proto-oncogene, GTPase): Y157
- ADD3 (adducin 3): Y389
- LDHB (lactate dehydrogenase B): Y240
